Organism: Caenorhabditis elegans
Source: Alliance of Genome Resources curated wild-type expression

Genes expressed here (3):
- egl-18 (Putative transcription factor egl-18): (Nematoda Life Stage, in situ reporter) PMID:11532911
- elt-6 (Transcription factor elt-6): (Nematoda Life Stage, in situ reporter) PMID:11532911
- ten-1 (EGF-like domain-containing protein;Teneurin-1;Tox-GHH domain-containing protein): (Nematoda Life Stage, in situ reporter) PMID:15936327

Structure: ABprapaaaa
embryonic cell
Identifier: WBbt:0006648
Parent terms: is a embryonic cell
